Organism: Mus musculus
Source: ChIP-Atlas target genes
Method: ChIP-seq peaks within 5 kb of the transcription start site, averaged over public experiments; at most 1,000 genes are listed

Genes ranked by mean peak score (1000):
Uchl1, Ptcd2, Mrps27, Por, Psmb2, Asah1, Iqch, Aagab, Cdk12, Mia2, Denr, Cnot6, Taf15, Cenpe, Oga, Styxl1, Mdh2, Adgrv1, Qrich1, Dut, Atp5f1b, Rbm39, Akirin1, Sod2, Nol8,
Cenpp, Arrdc4, Sp2, Lrpprc, Tcp11l2, Dnmt1, Prkci, Rita1, Ddx54, Prkdc, Mcm4, Dpp9, Cmc2, Cenpn, Oxr1, Tcp11, Septin11, Wdr77, Atp5pb, Scamp5, Flad1, Them6, Supt5, Rps19, Dohh,
Sash1, Uba1, Pik3r3, Sharpin, Maf1, Wdr97, Uqcrh, Lrrc41, Dot1l, BC005537, Txnip, Rraga, Tst, Mpst, Mapk8ip1, Noct, Gipc1, Tcstv3, Nmral1, Slbp, Smc3, Ppp1r13l, Polr1g, Atg12, Ap3s1,
Rnasek, Bacc1, Mlst8, Map7d1, Ankrd54, Bzw2, Ankmy2, Tigd5, Eef1d, Phrf1, Tepsin, Ndufaf8, Paxip1, Frat2, Cdiptos, Cdipt, Fus, Pfdn4, Uchl3, Hyal2, Uros, Bccip, Dgat2, Ireb2, Eed,
Cd164, Aldh4a1, Tada3, Arpc4, Psmd5, Cutal, Rbmyf5, Cln8, Hdac2, Nr6a1, Hspa4, Abhd2, Rbmyf7, Rbmyf6, Ercc6l2, Ccdc85c, Nop14, Grk4, Git2, Ankrd13a, Ndufb1, Cpsf2, Rbmy, Rbmyf8, Nphp4,
Kcnab2, Rnf5, Agpat1, Rbmyf9, Fam180a, Rfx1, Atrnl1, Sec23ip, Mcmbp, Ppm1l, Akap11, Diaph1, Prox2, Myl12a, Dlst, Micos10, Frat1, Mat2a, Psip1, Rps3a1, Rbmyf1, Rbmyf3, Rbmyf2, Pknox1, Raly,
Atg101, Nfatc2ip, Gm5165, Mms22l, Ankfy1, Madd, Katnb1, Trir, Get3, Mtmr14, Srek1ip1, Rpl19, Cwc27, Cacnb1, Stxbp4, Cox11, Tom1, Tjp3, Pip5k1c, Ncoa4, Mis12, Derl2, Ss18, Recql, Golt1b,
Atp6v0c, Cspp1, Cops5, Arf3, Eif4a3, G3bp1, Polg, Rab5b, Lamp1, Ube2c, Mgrn1, Hap1, Zfp526, Dedd2, Selenow, Slc26a8, Mapk14, Tmem94, Nudt2, Kif24, Eif3b, Prkaca, Dnm2, Evi5l, Ptcd3,
Polr1a, Nsun3, Gm51425, Flcn, Mrps11, Mrpl46, Fam227a, Cby1, Sigmar1, Galnt10, Rpl22, Bmal1, Per2, Ube2a, Ttll7, Hnrnpc, Ube2d3, Ankhd1, Gnb2, Srxn1, Wasl, Rusc2, Iqce, Brat1, Ptdss1,
Mterf3, Wdr27, 1600012H06Rik, Uqcrq, Gdf9, Ephb2, Pitpnm1, Cdk2ap2, Tmem88, Naa38, Cyb5d1, Fbxo33, Rnpc3, Lsg1, Mks1, Puf60, Tmem260, Rab28, Golm2, Bcl6, Dolpp1, Map3k7, Zswim4, Fam53c, Ddhd2,
Nudt1, Mettl16, Calm3, Fubp1, Dnajb4, Kmt2a, Ppp4r3b, Pnn, Hdac1, Naa35, Cdt1, Osbp, Ttf1, Cfap77, Paip2b, Rmnd5a, Prdm10, Stag3, Gpc2, H3c4, H2bc8, H2bc7, H2ac8, H2ac7, Tcerg1,
Slc39a3, Haspin, Ly6g6f, Abhd16a, Fchsd2, Zfp689, Fdft1, Cct8, Banp, Spsb3, Nubp2, Akap8l, Fos, Cnot3, Ska2, Prr11, Frmd6, Herc1, Utp18, Mbtd1, Ngdn, Traf2, Zfp687, Hexim1, Tspyl1,
Glrx5, Josd2, Aspdh, Ift27, Gripap1, Eif2ak3, Ttc14, Ccnb3, Tspan4, Polr2l, Rlbp1, Fanci, Cct5, Atpsckmt, Tex13b, Mblac1, Spata17, Junb, Gpatch2, Rhbdd3, Ewsr1, Gm20346, Anp32a, Wasf1, Cdc40,
Srrd, Hps4, Gpr84, Trip10, Gpr108, Btbd10, Maoa, Cic, Lrch4, Fbxo24, Got1, Chlsn, Ndst2, Tbc1d17, Akt1s1, Pip4k2b, Slc35g3, Polr2a, Arl2, Ptov1, Tprn, Rpl7a, Med22, Robo1, Zfp869,
Hrc, Top2a, Ogfod1, Nudt21, Rbbp6, Tmem198b, Dnajc14, Timm17b, Pqbp1, Btbd9, Prr19, Pafah1b3, 4833439L19Rik, Prpf40a, Arl6ip6, Phf12, Zbtb40, Tnrc6b, Cul2, Chmp3, Zswim3, Acot8, Ergic2, Thap11, Cenpt,
Sp1, Zfp219, Tmem253, Slc35b4, Pkia, Cyth2, Rbm26, Hmgcs1, Ncapg, Myl12b, Gatad2a, Khsrp, Zfp972, Arid4a, Ap2a1, Rpn2, Mroh8, Kpna1, Trub1, Ss18l1, Psma7, Rrp1, Thap1, Opa3, Mre11a,
Ankrd49, Tmem198, Chpf, Creld2, Alg12, Anp32e, Rpl10a, Cimip3, Rpp38, Os9, Acbd7, Trappc2, Ofd1, Fkbp3, Fancm, Smim10l1, Nlk, Kat6b, Ddx20, Prdx1, Meis1, Nup153, Stip1, Mcts2, Crebzf,
Gm6712, Cnot1, Tubgcp5, Klhdc10, Ncdn, AU040320, Atf7, Hnrnpl, Zfp317, Smarca5, Tom1l2, Drc3, Gdi2, Zfp691, Shisa7, Zfp566, Zfp260, Aff1, Tmem209, Ssmem1, Zswim6, Cdca7l, Edrf1, Uhrf2, Snx12,
Ung, Alkbh2, Pex14, Dffa, Zcchc14, Spc25, G6pc2, Inava, Dynlt2a2, Dynlt2a3, Rpl26, Hmgcr, Ptch1, Tedc1, Crip1, Zzz3, Pan2, Atg16l2, Cdca8, Airim, Spag7, Slc68a2, Cdr2, Pex39, Rc3h2,
H2-L, H2-D1, Ssbp1, Fam76a, Hbp1, Ensa, Rbm27, Tcte3, B230219D22Rik, Aasdh, Rrbp1, Rpl9, Lias, Yod1, Pfkfb2, Steep1, Ubr4, Wasf2, Nup133, Tmem18, Braf, Tdrkh, Ap3m2, Pabpn1, Ermard,
Tfcp2, Xab2, Pet100, Pcp2, Dcun1d4, Tmem218, Copb2, Slc25a11, Rnf167, Tcp11x2, Srpra, Nectin3, Foxred1, Fbh1, Ankrd16, Ermardl2, Tmx2, Med19, Abi1, Stt3a, Ppm1b, Sri, Cdc5l, Srpk2, Tinf2,
Rlf, Copz1, Timeless, Prkag2, Fadd, Kpnb1, Jpt2, Dbr1, Zfp960, Slc35e1, Rab33a, Aifm1, Trim45, Hnrnpr, Nfe2l1, Anapc10, Abce1, Ermardl1, Ube2b, Cdkl3, Morf4l1, Jpt1, Zfyve21, Xrcc3, Atf2,
Mlec, Canx, H4c12, H2bc15, H2ac15, Atp8a1, Pop7, Magohb, Zfand2a, Selenoh, Snrpg, Gtpbp10, Zfp654, Eif5, Cggbp1, Pitx3, Gbf1, Tomm40, Golph3l, Wdr45b, Slc35e2, Tmem102, Fgf11, Chrnb1, Srm,
Tjp2, Actl6a, Ruvbl2, Gys1, Srcap, Kctd2, Atp5pd, Mocs3, Dpm1, Pgd, Phpt1, Mamdc4, Serf1, Bdp1, Ss18l2, Sspn, Coq9, Ciapin1, Siah1b, Celsr3, Plxna3, H2bc12, H2ac12, Tpbg, Zfp961,
Vps4b, Pibf1, Dis3, Lyrm1, Dcun1d3, Tubgcp6, Prrt1, Ppt2, Srsf10, H2bc24, H2bc23, H2ac24, H2ac23, Mob1a, Hemk1, 6430571L13Rik, Stk38l, Ube4a, Rab4b, Mia, H4c18, Nptn, Sugp1, Mau2, Rnf4,
Rnf166, Rbm15b, Manf, Ctu2, Npm1, Poc5, Ino80, Polr2e, Huwe1, Snx32, Maneal, Akt2, Septin7, Relch, Pign, Msmo1, Sarnp, Ormdl2, Rab3a, Ppp6r3, Hsbp1, Get4, Kif1b, Phactr3, Vps37b,
Map1lc3b, Tas1r1, Nol9, Il31ra, Micu2, Ttbk2, BC031181, Gpam, H3c15, H3c14, H2ac19, H2ac18, Chuk, Mbtps1, Hltf, Vmac, Ndufa11, H4c17, Tmbim6, Phka2, Mucl3, Ltn1, Herc2, Tmco1, Dcaf11,
Tasor2, Jup, Egr1, Tbl3, Efnb2, Akr1e1, Cacybp, Hells, Yipf3, Polr1c, Lypd10, Slc46a3, Dcaf7, Faap24, Ubr3, Rps7, Rpl12, Lrsam1, Slc39a9, Erh, Vcp, Sdf2l1, Gmppa, Ybx1, Nfyc,
Hspa5, Pdk2, Pradc1, Incenp, Cct7, Ivd, Ilrun, Myh10, Isoc2b, Cd2bp2, Tmem79, Smg5, Ube2d2a, H2ac25, Elmo2, Zfand3, Clec11a, Tcf19, Ddx19b, Cchcr1, Aars1, Gid8, Dido1, Zmym5, Dars1,
Zkscan2, Kif5a, Dctn2, Smndc1, Fosl1, Rfc5, Matr3, Nup214, Igsf9b, Kdm4b, Lancl2, Gm12258, Ciart, Exo5, Drosha, Camk2d, 6030458C11Rik, Gtf2h3, Eif2b1, Kmt5c, Selenop, Sars2, Mrps12, Sh3gl1, Chaf1a,
Lsm14a, Crebrf, Prpf4, Dzip3, Cip2a, Cdc26, Far1, Camta1, Sphk2, Rpl18, Sack1e, Rps2, Rnf151, Ndufb10, Swsap1, Rtraf, Zdhhc16, Exosc1, Ticrr, Zfp574, Grik5, Galnt11, Sptlc2, H2-Q9, H2-Q7,
Cdc20, Spdl1, Gatad2b, Plag1, Tpcn1, Drc10, Kansl2, Ccnj, Med1, Fryl, Pbld2, Josd1, Hnrnph3, Gtpbp1, Ypel4, Wdr73, Nmb, Tubb4b, Mrps14, Tmpo, Syn1, Myef2, Cyb5a, Rnaseh2a, Prdx2,
Maco1, Elavl1, Whr1, Dxo, Mvk, Mmab, Ramac, Ppil4, Nf2, Pxmp4, Sycp1, Agl, Fam20b, Cenatac, Smc1b, Ajm1, Skic8, Oscp1, Elovl5, Med24, Dguok, Smdt1, Pheta2, Rere, Ltbp4,
Ift140, Eri3, Cramp1, H3c10, Psmb3, Pcgf2, Gls, Ptpn4, Slc25a25, Naif1, Hykk, H2bc4, H2ac6, Fdxr, Arf2, Fancd2, Emc3, Cdadc1, Tmem160, Sun1, Ptgr2, Ikzf5, Acadsb, Fbxl14, Cwc25,
H2bc13, H2ac13, Nktr, Ankrd39, Zbtb3, Polr2g, Rplp0, Nprl3, Rab11b, Ptbp1, Atp5mc1, Yy2, Poldip3, Rps28, Ndufa7, Trappc6a, Bloc1s3, Rnf13, Slc25a4, Prpf8, Lca5, Upf3a, Fam76b, Cep57, Zfp386,
Cpt1c, Zfp68, A430033K04Rik, Spag8, Hint2, Tcf3, Zfp335, Umad1, Rpa3, Dnajc27, Gm4779, 8030474K03Rik, Cycs, Bzw1, Syvn1, Luc7l2, Zfp513, Icmt, Bcas3, Mob1b, Sipa1l1, Fam204a, Pmvk, Cldn34d, Phf7,
Fmr1nb, Bap1, Guf1, Mtfp1, Cep41, Ssna1, Anapc2, 4930447C04Rik, Tsacc, Ibtk, Cct3, Ttc41, Hsp90b1, H2bc14, Dynll1, Taok1, Dapk3, Cnep1r1, Mak16, Kansl1, Slc25a28, Lrif1, Frmd5, Spryd3, Mrpl4,
Dnajb5, Slc25a3, Srgap2, Fam72a, Fosl2, Elavl2, Shprh, Polr1f, Cep68, Chchd2l2, Ubxn6, Hdgfl2, Tacc1, Srrt, Mrpl34, Dda1, Stk40, Dgcr8, Klhl25, Ttc32, Rnf26, Mpc2, Dcaf6, Cnnm3, Thada,
Ehd1, Mpv17l2, Ccdc62, Dap3, Ppil1, BC004004, Tbccd1, Dnajb11, Stx5a, Tex54, Noc4l, Ddx51, Ssrp1, P2rx3, Add1, Pin1, Lamtor4, Chchd2, Cnpy3, Nkrf, Ttc23, Lrrc28, Nfia, Rrm1, Slc15a4,
Rps6, Mysm1, Rab40c, Xlr3b, Mtmr4, Mboat2, Per1, Ddx39a, Acyp1, Sel1l, Rtn4, Homer1, Xlr3c, Grk6, Ypel2, Maea, Traf7, Srp19, Tmtc4, Asph, Hnrnpab, Pnpla6, Srsf4, Prkcz, Csde1

Factor: Zbtb16 (zinc finger and BTB domain containing 16)
